Breast Carcinoma (part 1 of 2)
Homo sapiens, Enrichr library DisGeNET

Set type: genes associated with a disease
Resource: https://www.disgenet.org

Genes (4961):
LPAR6, USP44, PDCD2, CRTC1, HES1, MARCKS, GBP2, RBM38, HELLS, GPR17, HIF1AN, MIR519D, CNBP, CYP27B1, MLN, KLK5, MIR196A2, CAT, RBPJ, RTP4, UBE2L6, STIM2, CDK1, MTR, MAP4K4,
APC2, NDUFS7, AKAP10, FOXA1, FOS, XRCC3, ADAM12, CDC25C, SLURP1, PTPN1, MS4A1, APOBEC1, UVRAG, KRT8, RPS4X, CYLD, OR10A4, HDAC6, XCL1, NR0B1, STARD13, FANCA, AIM2, MVP, KIR2DL5B,
IL15RA, VDR, ST7, ITGB5, TRPM5, HOXD1, SOX18, NEDD9, NUP62, TFDP1, S1PR1, INCENP, PPARG, RPL17, DAB2, ARL2, ZC3H12A, TNFSF12, HSPA5, ATAD5, TFRC, TLR9, PTK6, PRMT7, PLK1,
KCNN3, RETN, F8, SELE, IKBKB, NSUN2, KIFC1, SDHA, GDF10, EPHA10, TLE1, CSNK2B, SORBS1, MN1, NAA16, DSCAM-AS1, ENDOG, L3MBTL1, PRKCQ, EMBP1, CCL16, WEE1, H2AX, ERG, HS6ST2,
APPL2, CPNE3, PTENP1, MCF2L, PPP1R13L, MYDGF, ELOC, STARD10, PRNP, WNT5A, ZFYVE9, MIR33B, BANF1, GREB1, IFI16, EXTL3, PCAP, IL18R1, KRAS, STAR, SLC5A8, VAMP7, MRPL36, CEBPA, CNTROB,
ATP6V0C, MIR96, CD74, CREB3L1, ASF1B, CRH, CDK6, ATG10, SLC23A2, BMP10, P4HA2, OXT, LRRC59, CDKN2A, EPCAM, CXCR1, PKMYT1, E2F1, HMGB2, BCL2L2-PABPN1, ARHGEF12, TAGLN2, PPP1R13B, AMACR, RTN1,
ELOB, SIN3A, S1PR3, SMR3B, MIR193B, CENPA, LINC00536, PAXIP1, PPP4C, CTCF, KISS1R, TBL1Y, PFKP, MCC, BHLHE23, REPS2, TRIP10, SPAG6, LIPF, SRC, TLE4, WNT10B, MYH9, GSTA1, SPG7,
GSTK1, PDE2A, IGFBP4, NLRP2, GARS1, IRS2, SCN5A, MTA2, MIR491, GAB1, DACT1, FOSB, RAB40B, DOP1A, HOXD3, VAV1, CBX1, NR5A2, TNFRSF13C, LGALS3BP, PRCP, HDAC1, LOXL1, PPP2R1B, GATA2,
POLG, WNT1, TPM1, FOXM1, DBH-AS1, GADD45G, AGR2, CYP2E1, UBE2B, PTPRK, CMPK1, PIK3CA, MIR30E, TM6SF1, OR5V1, ALDOA, PRKAA2, AATF, SMARCA4, TRAT1, MIR223, TFPI, NPTN, EDIL3, H2AJ,
H2BC12, PCNA, ERVK-22, COL12A1, BTN2A1, GSTA2, RAPGEF6, RBM10, TRPV1, BRCC3, CCR6, ECHDC1, SLCO1A2, MIR660, SOSTDC1, KRT17, ZEB1, PRKG1, RPL19, PCBP4, LMNA, CLPTM1L, PRKCA, PABPC1P10, PAG1,
KLK11, MT-ND5, GRB2, DES, SUMO1, TGM7, RNU2-1, DUSP5, TACC2, DLEU1, CLDN4, ADH1C, BRMS1L, EGFL7, WWTR1, FKBP1AP2, TIMP1, LXN, IFI27, MIR29C, EIF4G1, SMURF2, ODC1, ANXA3, CREB1,
SELENBP1, SNHG15, LGMN, ORAI3, MARCHF8, SFRP5, ID1, HNRNPL, ATAD3A, MIA, GFRA3, HMGN5, THRSP, SUSD2, RACGAP1, LRWD1, MRPS7, CLEC10A, GAST, SLC6A2, FOXG1, VEGFC, ERLIN2, RTL10, AKR1C3,
CDCA8, PTX3, LOC107987479, GPC3, HSD17B12, RBBP8, C19orf48P, DHCR24, TTC28, CAPG, SOCS3, PPARA, TGFB3, ATP2B4, ATM, NTRK1, HDAC7, DPY19L2P2, CRIPTO3, TPSG1, ERVW-4, SUZ12, RAD51, GTF2H1, TRIM24,
FABP9, LGALS3, GATAD2B, MIR1245A, MCTS1, HNRNPK, LY6K, LAPTM4B, PFKFB3, DDX10, CUL5, CASP5, NEAT1, TMEFF2, ANKHD1, ADIPOR1, SRXN1, NTHL1, ACVR1C, LITAF, MIR134, NOP14, APRG1, NDN, FEZ1,
CDH23, FAH, LOXL3, FBXO10, CAD, MIR190B, PRG4, POMC, SULT1A1, KCNK5, CCR10, JAK2, CSRP2, PREX1, PRKCB, RGN, PAX5, AGO3, PPIF, ZEB2, GPNMB, AP2A1, MGAT5, BNIP3, CYBRD1,
HES6, BECN1, MIR205, PRIMA1, ARF3, CYP26A1, GATM, ESRRB, FLOT2, RALBP1, CASD1, P2RY2, AMELX, TGFB2, SLK, IRF7, ANP32A, RNF20, BABAM2, KLRK1, TCF4, ASTN2, ERVK-15, RBBP6, NEK8,
MAP3K9, SLC17A3, CDK4, CIC, PIF1, RAD51B, MIRLET7E, SLC2A3, MAGI2, DBA2, TRAP1, OCLN, IER3, SHBG, ALG1, SERPINA13P, MDM4, TMEM43, MRPL28, NR5A1, GNL3, IRAK1, PAX9, TRA, HBP1,
SEM1, SSTR2, CDKN3, SLCO6A1, GAS6, PROX1, NF2, CMA1, CTSZ, CTCFL, RGS8, EBI3, TUSC2, STK17B, ING1, MED25, TFF2, MIR330, LRRC15, FPGS, GOLPH3, TOP1, POGLUT3, IL17RB, RAB5A,
GRP, HSD17B1, DMTF1, CASP14, GABPA, MAPK7, PCDHB@, CT83, HIF1A, CBFA2T3, UBE2I, NET1, CYREN, RIPK2, CD63, SLC45A2, PARP1, HPGDS, NR1D1, MIR6875, MEG3, MIR34A, SCAND3, OTX2, PIMREG,
SPATA2, NEFH, ITSN2, PSG2, SAFB, COPS5, ZFPM2, ZNRD2, MICE, LGR5, ANGPT1, TMED10, FAT1, KISS1, PAK6, EBF1, ADO, GPC6, ATP2B2, NDC80, MIR338, NKD2, DCLRE1B, CXCL3, SDS,
SCUBE2, GNMT, HLA-DQA1, ERBB3, F11R, PEBP1, PDCD4, WT1, MEIS1, NECTIN1, DPP8, ZBTB32, TNP1, PRSS50, ATR, ALKBH8, MIR30A, MTRR, PHGDH, PTGFR, MIR7-1, TREM1, RERG, SEMA4D, AURKA,
ITM2B, IRS1, CASC22, STC2, BGN, AKT1S1, MRPS28, WNK1, KLF17, TPD52, H2BC14, HSP90B1, VCAN, KLF10, IL17D, STK25, SERPINB9, MIR18A, TBXAS1, MIR3200, ZNF32, GSTZ1, SLCO1B1, SFRP4, EPHA5,
SCPEP1, NHS, MIR486-1, FAN1, DMBT1, LCN2, PARP4, PTPN6, SLC16A4, ITGA2, NUP88, MFGE8, GLRX3, NCAM1, ZBTB4, DUSP4, WWOX, MKI67, JAG1, LTA, PEMT, ERN1, CLDN16, TBCC, TIMP3,
TSC1, ACVR1B, ROS1, RAP1A, ANGPTL7, DDX3X, HDLBP, GABRA3, MIR4484, NKILA, DHRS2, ESRRA, CLCA4, CARD8, RPLP0, MIR492, FTH1, ABHD8, PTTG1, OGT, KMT5C, GOT2, MUC5B, CYP2C18, SLCO5A1,
BAX, CD3D, HUS1, NR4A1, PRDM1, FBXO28, RNF115, TNFSF13B, TNFRSF25, SPRR1A, IRF5, HNRNPA1, SOD2, PLG, RMDN1, CAMK1D, CLN3, CSNK1D, FRA7I, KCNA3, IDH2, BHMT, MIR374B, DNAJC15, HPR,
PLPPR5, MDC1, B3GALNT2, RPL31, ARHGEF2, SDCBP, DLX2, TMEM219, CORT, SEMA6A, NANOS1, MATK, LINC01016, MT2A, ID4, SCRIB, IL10, RTKN, USP33, ENHO, IL32, SYCE1L, RASA2, ELK1, COMMD3-BMI1,
PRKAB1, FOXL1, CDC42BPB, RBM45, RECQL5, S100A12, STAT4, PAX2, PCDHG@, CCL5, CDO1, GM2A, APPBP2, MIR193A, HSPA8, SERPINA5, CHEK2, XIST, DDX5, CRTC2, MICA, CALCA, MTBP, GDPD5, MIR199A2,
TMEM45A, ELAVL1, BCAS4, GLYAT, GPAT2, MVD, GRK4, SLCO2B1, PRDX6, PTGIS, LINC00160, SPHK2, ADK, ELN, NQO1, MAK16, H1-2, GADD45GIP1, CSPP1, RAB21, ABCA1, CEACAM1, MIR526B, FMO5, RASSF10,
RIPK3, ZSCAN1, SPINK1, PIDD1, MEF2A, ALKBH3, CASC15, CBR3, CX3CL1, LZTS1, FGFBP1, CRCP, POLR1HASP, OPTN, CSPG4, MIR200A, NR2F2, COMP, SETD7, CAMLG, DEF6, GCNT2, MIR1193, TEK, PDGFA,
EGR3, SUSD3, TXNDC15, NR2E3, FKBP1AP1, KCNH8, TP53INP1, ANKRD30A, HOXB5, USF1, CALR, RIN1, FKBPL, FUS, PLA2G1B, CYSLTR1, NCOR2, AMFR, ALOX12, CLDND1, ANGPTL4, RUNX3, MBOAT4, DFFA, KSR1,
MSLN, JUNB, LINC01194, GTPBP4, SLC12A3, MAGEA1, HCN1, MHS6, LCP1, MED12, NDRG1, MAPK1, TUBG1, CST1, XPNPEP3, BCAT1, KNG1, NTRK3, KIF20B, SDHC, YBX1, RARG, ABCC10, RPSA, STK4,
PYGM, SCAF11, SPDYA, PAK1, CPSF7, HS3ST2, GMNN, PDIA6, UHRF1, RAD51D, ZBTB7A, POU5F1, UBE2D3, CD163, EIF4G2, HLA-A, RAB6A, UCA1, VGLL1, VANGL1, PMP22, MIR142, MAVS, SYNJ2, CPT1A,
ADCY3, SLC22A3, LLGL1, HOXA10, TUBA1C, SRPRB, PAM, SOX4, SMYD5, MAPK12, XPC, CD46, ELK4, DLC1, MSH6, SLC28A1, NODAL, NAV1, PPM1D, EEF2K, NT5C2, MIR144, PITX1, MAGT1, ARAP1,
EPHA3, WNT2, SKAP1-AS2, RARS1, CTNND2, NME2, ADRM1, LSR, SOX2, PANDAR, IMP3, MAP1LC3A, NELL2, CYP2C9, CIITA, POLDIP2, LOX, HVCN1, CTBP1, BCL7A, OAS3, RICTOR, NNMT, FLII, CD9,
TSPO, GNE, CYP51A1-AS1, ADM, ICOS, HGF, DDX20, ARID1B, CD36, BANP, TIAL1, SIAH1, PEX14, CCN3, ZFHX3, FOSL2, FECH, TRIM31, MAGI3, HEPACAM, IRF6, STAG1, NRCAM, SIM1, ETS1,
LIG3, BCL2, MYH10, ARNT, ALDH1A1, PTPN9, GSTT1, KMT2B, KHDRBS3, B2M, MIR663A, LPAR1, CNOT9, SEC14L3, MLLT11, HTRA1, DHRS11, LAMTOR5, WBP2, HOXB13, TET1, ADRA1A, PLP2, FANCB, CXCL17,
UGT2B4, RTEL1, EGR1, KCNN4, QPCT, KDM4B, CHL1, RAD50, CHD5, UCP1, MED1, RNF5, ACTN1, RTKN2, CDK10, USP4, GPAA1, MIR128-2, NIN, CD55, MIR873, GATD3B, ATP2C2, RNASEL, PTPRU,
NME3, MAST2, CEMIP, PLCD1, BPY2C, NOTCH1, TCEA1, HDAC9, NMUR2, LARP6, GHR, VGLL3, CXCR4, TBC1D29P, CD59, OPN1LW, HAMP, CTTN, TNS3, LDLRAD1, NINL, STAT2, QSOX1, F2RL3, PLAU,
STC1, MMP1, DLL4, ARHGDIA, LDLR, MAFD2, FEN1, EYA1, UGT1A6, AADAC, GJB2, ISYNA1, BCL6, SNORD15A, ANKLE1, SDC3, SLC11A1, NBPF20, MIR1290, APPL1, THRB, AKAP4, TFPI2, MUC3B, NME1,
PRRT1, MAL, DDX1, KRT18, SEC14L2, RAPH1, GAA, CSF1, TXNRD2, HUNK, LPXN, EHMT2, ZNF236, KIF2A, EXOSC6, EBP, LMLN, RBM14-RBM4, EZH2, ARHGAP31, LDHAL6B, SYN1, PRPF38B, ZNF395, GFRA1,
IL25, BCL9L, SMARCD3, RHBDF1, MRPS22, ADAMTS18, PPM1E, ALOX5AP, CXCL10, DHDH, BDNF-AS, MIR100HG, PHRF1, MUCL1, BLM, EDA, MLRL, OTUD7B, CDC20, CENPE, GLCE, TSPY10, MGLL, HCA1, PMEPA1,
FGF9, FASN, KIF5A, EDA2R, HAX1, GPR35, MUC4, CASP10, FST, PEG3, S100A7, ICAM1, SOX17, CENPH, NOL3, CREM, ITGB4, CMPK2, TBX2, TEC, COX11, GNAO1, LINC00472, CEBPB, MIR132,
TANC2, RBM14, RAB11FIP1, HSPA2, CEP57, MIR574, MIR107, MIR568, SLC2A1, ATE1, MT1E, BPHL, BCL2L14, NRDC, CCR5, CPEB2, PAN3, ERRFI1, CISD1, MIR143, ACLY, SHARPIN, IRF9, AVP, ATP2C1,
SOCS2, IAPP, TFAP2A, TNFRSF9, FZR1, PLXNB1, MIR20B, SORT1, HMGA2, CAP1, NID1, SRPK1, NEK10, HSF1, CBS, EXO1, SLN, MARCKSL1, ZNF24, SACK1B, SLC7A1, MIR20A, KMT2C, LAMTOR2, LEP,
OPRM1, TMEM158, ZC3H7B, RGSL1, LINC01193, SERPINE1, LTB4R, NANOG, CGA, RAP1GDS1, ARFGEF3, SLC2A4RG, FBP1, ITGAM, VASP, AANAT, AQP4-AS1, CENPX, HARS1, TRAPPC9, ERVK-20, STAT6, NAB2, LIN7A, GNAS,
SSTR4, MZF1, SULT1C2, CYP4F3, RNF2, PECAM1, FBLN1, GRN, CSNK2A1, FTL, ATP6V0A2, PDGFC, IL19, HMGB3, FLI1, TNNT3, MIR141, MIIP, HYAL1, ANXA13, LPP, GLO1, TEX14, VCAM1, FOXR2,
MAP2K7, KIF14, NDUFAF3, HDDC3, PADI6, MIR203A, IGKC, IARS1, SNTA1, GNAI2, DHDDS, LRRC49, ECM1, DLX5, MIR345, FGF3, GPX2, RIBC2, IL13RA2, PTK7, LSAMP, ADAMTS8, AKAP3, MKNK1, MAGED4,
FRA6E, SMARCC1, BCAR4, BMP7, MED14, PRTN3, BPY2, VMA12, CCDC88A, PAQR3, CIRBP, OGA, ACSL4, TSACC, FSTL3, YWHAZ, TBK1, CD48, TUBB3, PLPP5, FOSL1, CHAF1B, PAMR1, USP28, TNFAIP8,
PTPRG, PTPRF, PNO1, RHNO1, FCGR1BP, DERL1, MIR31HG, CPVL, B3GAT1, MIR424, EIF6, RAB31, RLN2, RXRB, PTCH1, SLC38A7, KIF20A, MYLIP, MAF, OLA1, SIRPA, COL18A1, CDC14A, ILRUN, NFATC4,
SLC2A12, LHB, EPHB4, EIF4A2, CCL4L2, VWF, FGFR1, CALD1, LYN, C4B_2, NTF4, SEMA4C, TNFRSF10A, SNORD14E, TNFRSF14, TSPAN13, ARRB1, TBL1X, SART3, MPST, ETV1, PVR, TM7SF2, GPX6, IRAIN,
NOX4, KDR, TNIK, SLC22A16, ZKSCAN3, CCAT2, ING2, MRC1, TCIM, TOP3A, TBC1D9, TARBP2, SACM1L, GNRH1, UPP1, MAD1L1, RNF31, KLK7, MIR3646, COL15A1, DUSP1, GSTM1, CNOT8, MASTL, CCDC6,
GJA3, ADAMTS12, CERT1, NT5E, ZFP82, SLFN11, EFNA5, GDF5, PPARGC1A, KAT8, RRS1, PHLDA3, GATA6, TGFBR3, ARG1, PRB2, MIR373, SAT1, TNKS2, CLDN3, CX3CR1, AGTR2, AQP1, CYSLTR2, SFRP1,
HOXA11-AS, MUC3A, P4HB, ABCB1, MIR210, SLC16A3, ALDH1A3, PTMAP4, JAK3, AFAP1, NOG, BMAL2, LPA, UGT2B17, EPHA2, SUV39H1, TLR5, EIF3A, ZNF365, ITK, MCU, PRMT2, VAPB, POLB, TNNC1,
TEFM, FBLN2, RBMS3, INSR, CDX2, MC4R, DDX19A, RAB2A, FBN2, PIAS3, L3MBTL2, MIRLET7I, ANGPTL1, YJEFN3, HEATR1, ZBTB24, GSTM5, KIF18A, SLC36A1, CLDN7, HNRNPDL, TNIP1, DRG1, LMX1B, MYB,
MAPK8, EIF3E, LNPK, CDH11, SCARA3, LRP2, TLR10, FOXO1, TRADD, MCM3AP, RNF6, XRCC6, RAD23B, ITGA5, FTO, IMPDH1, CNOT7, NTN4, CHPT1, FCGR2C, TRIM46, CA10, KMT5AP1, VPS39, ADAM15,
CDH1, TRIP13, S100A4, ALDH1B1, COL14A1, CLOCK, KCNA5, NPEPPS, SPAG9, RO60, HSP90AA2P, MIR450B, FBXO11, FZD5, CNNM3, CYP2B6, BHLHE41, PRSS3, PAPPA, PKIB, RNF19A, BLZF1, RAI2, SRGN, INTS1,
CXCR6, MRPL9, RAB40AL, TMEM8B, DNMT3B, MGA, BIRC6, RAC1, HAS2, MIR100, FUT8, NPY5R, SIRT3, EGFR, MAGEA3, THOP1, S100A10, HIVEP2, SFN, LOC100288966, FUT2, ALCAM, PPP1R9B, ZNF331, ABO,
RPL13, MIR510, CCL4, RECK, FABP5, ADAM33, SCD, ST13, PLAUR, MTTP, PTPRN2, NBAT1, CCND1, CLIC1, MTA1, ADAM9, PTGS2, APOA1, ASCC1, GLUL, PROCR, H3P16, AMHR2, TIGAR, RABL6,
KLK12, SLC38A3, DSC2, ARHGEF7, MIR135B, BCL2L2, MAP3K13, LETMD1, CPD, GDE1, STATH, ANP32E, KDM4C, SARS1, SRD5A2, GIPR, DNMT1, WNT4, SPZ1, HLA-G, ASS1, CD6, SLIT2, SNORD14D, MIR489,
HIVEP1, SUSD4, GSDMB, SAI1, CFI, GFUS, PROM1, IL33, ASH2L, NEFL, GAS1RR, CXXC5, SMAD2, LMTK3, MSH4, TMED7-TICAM2, PTOV1, UGT1A, FBH1, INPP4B, STMN3, SMYD4, UPK1B, ANTXR2, NR2C2,
OR2A1-AS1, DDX18, SPAG8, KAT2B, GRB7, LPO, CHIT1, ARSF, TERT, SERPINB5, PTPRJ, HLA-DOA, NFE2, HSPA4, LOC100507703, BBS2, ADRA1D, KIT, DLG5, DEK, FGD3, S100A2, RGCC, METTL6, PLK4,
IFITM1, SLC44A1, CREB5, TSC2, CAMP, CACNA1I, ELK3, OTUB1, CXCL16, CYP3A5, SIRT1, CHRNA9, SLC35A4, POTEF, MIR148B, EPHA8, SACK1A, LOC100506248, MKS1, FOXP3, ANIB3, CDK19, IL2, RNASE3, EMID1,
PITPNM1, LINC00598, COL8A1, EIF4E, CAMKMT, TINAGL1, NOTCH4, RBM5, SEMA3C, TAS2R13, MIR155, MYOCD, DOCK8, EPB41L4B, CCR9, FGF17, BTG1, LPAR2, SULF1, DELEC1, ANKHD1-EIF4EBP3, MIR15B, TMED7, BSG, PRKAR1A,
ANKRD36B, HAT1, CCL21, FANCE, SPN, SPECC1, MIR183, DGCR8, BMX, SLC25A37, USP17L2, SGCG, LONP1, VHL, ELAC2, PGPEP1, HTR2A, HNRNPU, KLK10, SRSF5, ZMYM2, PTK2B, MAPK9, DUSP6, MYCN,
RB1CC1, TAGLN, PRC1-AS1, KLLN, PPT1, SCP2, USP7, CAMK2B, CYP17A1, LGALS1, SIRT7, MUTYH, CIB2, OSMR, IL17C, RHOBTB2, NLRP1, FGF4, RAB11FIP3, CKS1BP7, MIR133A1, RBBP7, B4GALT7, MIR10A, CA1,
IGF2BP2, TP53BP1, LPCAT1, DAP3, CAV2, PRDM2, HYAL2, BIRC2, ABCC11, AKR1C2, AD5, MIR762, CDKN1A, UCMA, NLK, MIR944, MIR211, PODXL, FHL3, SLC25A21, CYP3A43, ARR3, TSPY3, CHAC1, MIR569,
MACROH2A1, API5, KAT6A, BCL10, PAK2, RPS6KA2, MMP17, HSPA1A, THEMIS2, REST, SLC25A16, SLC22A1, ELOF1, WNT6, TAFA4, PRC1, PSMB10, LRP6, ALB, NCBP2, OGFOD1, AQP5, SSTR5, DCAF7, PDE5A,
PFKM, DICER1, TRIM31-AS1, CLIC4, EPHB2, PRG2, HOXC11, RAC3, CTNNB1, DAD1, IL24, KDM5B, ST2, CYP27A1, XRCC4, BMP6, PKD2L1, RAP2A, MIR23A, PDC, CXCL14, IGBP1, PDGFB, COL7A1, MIR184,
FOXK2, DAZ1, FBXO31, RMC1, MIR320A, KHDRBS1, MSRB3, PSME3, KLF9, SLC25A3, LRPPRC, MIR301A, BRI3, HDAC2, ARHGDIG, BRD4, MACROD1, GPI, PTN, MCL1, MIR30C2, ARHGEF28, ENG, NR4A2, ATXN7,
CLIP2, DNALI1, MAP3K1, MIR202, YWHAG, CYB5R3, SRD5A1, REL, BCL2L11, GJA1, KCNK9, PRKD1, UQCRFS1, PIAS1, RNU1-1, PCSK6, ITGB3BP, PRRX2, GRIN1, ITFG1, ZNF410, RARRES1, TMEM25, MB, MEST,
TRIT1, P2RX5, SATB1, AGFG1, PTMA, IRF3, CRYGEP, CLK2, CDC7, CITED1, FBXO32, ALOX5, MMP3, DAP, MIR874, GIT1, MMP13, F7, WNT3, DRD3, RNF41, PTPN23, PARP2, GORASP1, MIR17HG,
BLCAP, TRAF1, ITIH5, CCN6, IST1, NR1H2, TNMD, OSCP1, IGFBP1, MIR497, GPC1, FFAR1, MUSTN1, SYVN1, VRK2, AP4B1, NGF, CSH1, MIR590, SP1, LALBA, DDA1, NSD2, MIEN1, WASF1,
BTG2, TASOR2, ITGBL1, GSN, MIR214, MALT1, FLT4, CCNQ, MYEOV, ELP3, ZNF45, NRG3, PRG1, TEAD1, AAA1, SH3GLB1, IQSEC1, KIF22, UBE2K, RERGL, SH3RF1, DOT1L, PDIK1L, LOC100505909, DNAJC13,
CACNA1G, XRCC2, EDNRB, FGD1, C10orf88, IL27, OSGIN1, CIMAP3, NCOA7, GHRH, OXTR, TRIM29, WWP1, RPL13A, TP53, SH2B3, APC, KDM5C, PRKAA1, CREBBP, GSTM4, PGK1, FOXP1, RHBDD2, KCNH2,
CFLAR, RPS3, GIGYF1, ACADSB, TRIP4, AMH, MIR149, PSAP, DLL1, ARF6, RAD51C, ENPP1, CRHR1, KLF2, LARP7, SELENOP, CHST3, MIR19A, FOXJ2, PLAC1, PDXP, PALB2, KLF4, TLR3, ABCC4,
CYBA, GOSR1, H2BC4, GLS, DCPS, PGP, PKD1, SCAF1, MIR671, PRUNE1, MAGEE2, HOXA9, ANXA6, TADA3, NDUFB3, PER1, AXIN2, ACE, PTPA, DSP, BTD, ARF4, CCL14, CBR1, MIR638,
FANCM, RAB25, ASXL1, NMU, ZACN, RAD9A, SYT1, LGALS7, IL1RN, HDAC4, ADIPOR2, DLAT, EPAS1, IGFBP7, SDC4, GRHL1, PDE4D, CD99, HHAT, OCA2, SKI, MIR1297, MIR7-3, MICU1, PLA2G2A,
NOL9, AZGP1, NUDT2, MIR339, ZNF217, MAPT, KLK6, FGFRL1, ESR2, MIR605, FGA, ANO1, AIF1, STUB1, DDR2, LGALS7B, RBCK1, ABCG2, RPS7, GATA1, HCAR2, LRRK2, GPSM2, CBLC, MCM3,
PLCD4, KRT2, SPIB, TRPC1, DNAAF4, AMOTL1, PANX1, KANK2, MIR106B, MAP2K1, THEM4, IFNB1, ZFP36L1, FBL, CASP3, PNP, TRIM37, CD151, KRT15, TRIM13, CYP1A2, EFEMP2, GPATCH2, PGF, NAT1,
STARD8, RPS8, MIR200C, LOC105369230, IL16, ATP6V1C1, GNB3, LSS, TUG1, HHLA2, SESN2, CFHR1, MRC2, CYP19A1, SMAD4, LHX2, ITGAL, CABLES1, MIR367, SMG1, TXN2, TNF, PCGF2, NFKB1, MIR573,
RMDN3, ANXA2, ASAP3, NECTIN3, GOLGA2, CNTNAP1, ANIB1, YARS1, PBRM1, TNC, PKD2, NDRG2, GPX1, HNF4A, TTN, OCIAD1, CACNA2D2, BRS3, CANX, MIR600, MIR34B, RPL24, ARID4A, HMBS, ATG7,
NTSR1, NR1H4, SH2D3C, HACD1, CCL18, GIPC1, ROCK2, ACVRL1, NUP214, EFNA3, HDAC3, SPHK1, FATE1, FABP4, TERF2, YY1AP1, HOTAIR, SASH1, FANCD2, DNMT3A, GJB6, CAPN5, MIR592, DDX21, SLC12A9,
MIR365A, TNFSF14, MIR34C, GJA8, BRMS1, CTDSP1, MIR152, HLA-B, RTRAF, TTR, SLC4A11, NUAK1, P3H3, NBN, FRK, NFIB, SYNPO, TRPM2, PTPRO, MIR25, DVL2, ZNF703, DZIP1, CALM1, BCL9,
CARD10, ADAM22, HNRNPC, PSG5, HK2, TCEA2, BLTP3A, GHRL, PMS2, BCS1L, ITGB6, GATA3, DCAF1, SLCO3A1, CD82, PIGT, ANKRD6, ITGB2, HECW1, CCL19, SLC25A41, PADI2, HOXA1, ADAMTS1, MKNK2,
INTS6, NREP, KMT2A, DIAPH3, TENM3, CHEK1, TGFBR2, RECQL4, HJURP, TTBK1, MMP2, SLC40A1, ABL1, MIR495, TESC, TTK, NAA25, ZNF350, MAL2, ELOVL1, LIG4, KLK1, CHGB, CCK, TCF20,
S100A14, ADIPOQ, CRYZ, BTG3-AS1, PLD2, SMARCE1, EYA2, EMSY, ATG4A, IL6R, IL1A, HORMAD2, PSMB7, DYRK2, HMOX1, BUB1B, CDH5, TSPY4, FRAT1, FLT1, ROCK1, MCM7, CD47, RHOD, BCYRN1,
IGFBP5, NR1I2, PHF2, PXN, TMPRSS11D, NOS2, EFR3B, SH2D1A, CKAP4, MLXIP, KLK14, EMD, CMC2, MEGF8, ROBO1, MIR24-2, PITPNB, JUP, MMP14, NEK2, PLAG1, DERL3, GAS5, ACTN4, FKBP1AP3,
TP53INP2, RFC2, MAS1, CLCN3, CNR2, SLC25A52, ETV6, PSORS1C2, POLQ, STMN1, IRF1, SPPL3, LATS2, ATXN1, DCC, MIR1972-2, GRPR, ACHE, CA11, ODAM, CTRL, TPI1, MRPL41, ABCC5, MIR449A,
HNRNPM, FBXW7, SST, HHEX, KLF6, SPRY1, FAM215A, P3H2, TAFAZZIN, PBXIP1, AMPH, PPP1R12C, GJB1, RGS4, MUC16, BARD1, USP6, LGALS9, HTC2, PTPN12, METTL8, RPL36A, ZNF366, RPS27A, LINC02210-CRHR1,
ETS2, HPSE2, PIK3CB, MIR379, POSTN, WASF3, NFYA, CCNE1, CSF3, PDZK1, MIR323B, MIR708, TCF7, GINS2, ASNS, XRCC6P5, CEP70, PRL, TRIM44, CNTD1, GALNT4, FANCC, MUS81, NOD2, IL4R,
CCNA1, TCP1, DNAJC1, SYNM, IGHG3, MIR30D, ITCH, IFT122, CPEB4, HSD3B1, BRIP1, HRNR, ZNF667-AS1, TCF3, FOXD3, UCN, MYLK, TNFAIP3, EGF, RAB27A, TNFRSF8, CPNE5, MIR652, IGHMBP2, XPR1,
HOXD11, FN1, CLDN6, CYP4Z1, LINC-ROR, CASP7, TBC1D3, KLK2, MIR298, NAF1, ICAM4, RPL23AP53, EFNA1, ARAF, INPP5J, CKAP2, GEMIN2, PCDHA@, ARID4B, YPEL3, ZC3H11A, DAPK1, FAP, GFPT1, MIR520C,
UGT1A8, ROPN1L, CRLF3, CST2, EIF4A1, PLAGL1, NRIP1, MIR182, RPAIN, PLPP1, SCGB2A2, IGF1R, KITLG, CRABP2, CCNB2, LIAT1, ZDHHC7, CAVIN2, DVL1P1, SOCS1, RABGEF1, ST8SIA1, RGMB, ST14, CNR1,
TIPIN, ACOX2, PSC, PLD1, GSTP1, PRKCH, SLU7, GPAT3, RPA2, CP, CDK7, DRAM1, SV2C, NISCH, MMP10, MDK, TNFSF11, H19, LORICRIN, EBAG9, TNFSF12-TNFSF13, NSMCE2, ADAM28, OLR1, SLC38A1,
CYP1A1, KLRC4-KLRK1, APP, PIK3C2A, PTPN13, MTDH, NRP1, CASC3, ANAPC4, KRT5, H1-0, SPINT2, GTSE1, RPGR, MED13, CCNA2, ALPI, ASRGL1, CDYL2, ELAVL2, AREG, EPHB6, BRCA1, BDH2, TWIST1,
APBB1, HEY, PPIG, BCORL1, BLMH, GRM1, BAAT, TGM2, IL5, BPY2B, TF, RAB11A, DUOXA1, BRWD3, R3HDM2, CXCL1, RBX1, TAL1, EDNRA, NFIC, CYP4Z2P, MIR19B1, CYBB, VEGFB, FANCI,
NHERF1, NRBF2, DTL, MIR429, FRY, MIR608, CUEDC2, MARK4, PNPLA2, TSLP, SLC9A1, ALDH7A1, CD14, RIN3, DPYSL2, FSD1, PTHLH, BRAP, TUBA1B, THBS2, MTAP, GGH, ASAP1, MIR126, DLL3,
DAAM1, CNTN3, JTB, CCDC8, PTGIR, CHDH, ACACA, PHACTR1, TUBB4B, CCT5, ASCC2, PABPC1, COL1A1, DLD, ABCD2, AKR1B1, G3BP2, CDK9, NOP2, CRKL, MIR139, MGAT3, RAB22A, FOLR1, SLCO2A1,
BRCA2, EMB, SLPI, SYNE1, OTUD4, CD200, TAS2R64P, PEBP4, CASP9, DLEC1, LYPD4, JUND, FGF13, TIAM1, CRISPLD2, SLC5A6, MIR4293, C1QL1, WNT7B, CACYBP, CLU, MACC1, INHA, EIF2AK3, BAD,
TRIB3, MIR597, GPR42, TCF7L2, ESRP1, CST3, FKBP1AP4, ATF2, BCL2L10, ARRDC3, DECR1, ACKR5, NSUN5, UCP2, TMOD1, CCN4, HOXB9, USP2, ADAM29, GPER1, SLC35G1, CXCL8, MAP3K3, IRF4, CCL27
